Organism: Canis lupus familiaris
Source: Gene Ontology annotations
Aspect: molecular function
Evidence codes: IBA biological aspect of ancestor; IEA electronic annotation

Genes annotated directly (1):
- MRPL58 (mitochondrial ribosomal protein L58): enables, IBA; IEA

GO term: translation release factor activity, codon nonspecific
A translation release factor that is not specific to particular codons; binds to guanine nucleotides.
Identifier: GO:0016150
Parent terms: is a translation release factor activity
